Transcription factor: ZNF705E (zinc finger protein 705E, pseudogene)
Species: Homo sapiens
Database: ChEA3 tissue library, all tissues
Content: genes co-expressed with the factor in samples of this tissue

Co-expressed genes (300):
ZNF705A, SSU72L5, SSU72L2, SSU72L4, C1DP4, TRIM43B, RP11-432M8.17, SSU72L6, TRIM43, C1DP2, RP11-366M4.19, TRIM53AP, TRIM49D1, RP11-432M8.11, TRIM53CP, RP11-321E2.13, RP11-432M8.8, RFPL4B, TRIM51BP, FRG2B, TRIM49D2, TRIM49C, FRG2C, ZNF705G, TRIM43CP,
PRR23D1, TRIM49B, TRIM49, KDM4E, RP11-341D18.2, RP11-795H16.2, SPMIP9, CTAGE8, RBMY1A1, CCDC178, PRR23D2, CCT6P4, NF1P9, RP11-554D14.4, PRR20C, KCNG3, FRG2, RP11-507K12.1, TRIM53BP, LYPD4, GNRH2, ABTB3, ANXA10, ANKRD62P1, RP1-121G13.3,
VENTXP3, FIGLA, MTCO3P22, PRSS58, AC006987.6, FAM90A24, HNRNPCL4, MBD3L2, CTC-250P20.2, TRIM51, PRAMEF5, RP11-731C17.1, RP11-403I13.4, PRAMEF4, MTCO1P42, SLC7A14, E2F3P1, MBD3L3, TRIM64B, SETP21, TAS2R10, LCT, SPTLC1P1, PRAMEF14, PRAMEF11,
RBM46, PRAMEF25, ZSCAN5B, ZNF479, NPM2, PRAMEF22, FAM90A12, IL17B, RP11-206P5.2, ZSCAN4, ARL4D, ATE1OSP, MS4A18, RP11-185N2.1, MTND4P35, CTAGE6, ZNF679, SLCO1B7, WFIKKN2, HNRNPCL1, AC005822.1, CTAGE4, DUXA, SERTM2, CTD-2313N18.7,
AC131097.4, OR7E12P, PRAMEF15, PPP1R2P10, LEUTX, BP-2189O9.2, ZFP28, GLUL, RP11-9E13.4, CPEB1, MBOAT4, OR52K3P, PGBD4P3, PCBP2, TPRX1, HNRNPCL2, AC004381.8, PRAMEF6, RP11-141C7.2, DEFB109A, MT1B, ZNF280A, RP11-903H12.5, AGKP1, RBM11,
MINDY3, NAA11, RPL10L, LGSN, RP11-257K9.8, CTB-25J19.1, GJA3, RFPL1, FAM90A17, LMOD1, CLSTN2, LARP4P, RNASE4, ACR, VN2R19P, PRAMEF19, U47924.6, CTD-2547E10.6, EEA1, RP11-173E2.1, FOXR1, ZNF680, RNF224, REXO1L1P, RFPL2,
ARMCX4, RP11-382B18.5, FAM90A25P, USP17L2, SSX2IP, PPIAP14, OXT, ABCC6P1, CTSL3P, TOPAZ1, PAX4, CSPG4P11, SNX19P3, NT5CP1, PRAMEF17, ZBTB45P1, APOC3, KLF17, BP-2171C21.2, RP11-106M3.2, ZP4, GOLGA8M, RP11-244F12.1, SRP68P3, FAM151A,
OTOGL, RP11-149F8.3, SCAMP1, RP11-88I21.1, KRT18P16, KHDC3L, UBE2Q2P6, OR2C3, DLEU7, CTD-2331H12.5, AC003989.4, TTC36, ENPP7P4, ULK4, CCDC148, HSPD1P10, RP11-123K3.4, RP11-511H9.3, PRAMEF1, PFDN6, VPS11, ARHGAP10, MAN1A2, ARF4P2, SHMT1P1,
YTHDF3, CST5, DEFB109D, KHDC1, BMS1P3, NAALADL2, TMED11P, KHDC1P1, AC073900.4, CCDC91, RP11-343C2.9, OR2A20P, CIART, RP11-23J9.7, RCAN3, PKD1L3, CTD-2134P3.2, CSPG4P10, RPS26P54, RP5-928E24.4, ABLIM2, RP11-885B4.2, RP11-844P9.2, PRAMEF18, H2AC1,
RP11-526A4.1, KDM4A, LOXL4, KHDC1L, PMPCAP1, B3GNT7, SAXO1, PTCHD3P1, XYLB, AC027682.1, RP11-1110J8.1, CD99P1, PES1P1, SUCLG2P2, MTND5P26, CSPG4P13, GFOD1, RP11-674E16.1, RXYLT1, ERICH4, HNRNPA1L2, CH17-53B9.2, CTC-260E6.12, RP11-141C7.5, RNF113B,
RP11-505K9.4, GPR79P, STPG4, RP11-303G3.6, DPPA5, AC007386.3, RP11-1223D19.2, GPR142, SLC2A3P1, YY1, RP11-420K14.1, CCDC179, RPL3P13, RP1-303A1.1, RPL23AP8, AC005779.2, ZP2, RP11-408E5.4, LEAP2, RIMBP2, RFPL3, GFOD3P, SAP18, CTD-2104P17.1, RP11-266K4.1,
ALG1L6P, CWC15, UBXN8, AFP, CSPG4P5, HIGD1AP17, EBLN1, CREBL2, IGHVII-44-2, PTGR3, HSD3BP4, NUFIP1, PARGP1, ATG101, SPMIP2, PRAMEF9, TMEM41B, PABPN1L, PPP1R2, IFITM4P, RP11-187C18.4, PIK3C2G, ZNF473, RP11-797H7.1, CUL1P1
